Organism: Homo sapiens
Source: miEAA, miRBase Seed family mature

microRNAs (1):
- hsa-miR-10397-3p

microRNA set: AUAGAUC
